Organism: Macaca mulatta
Source: Gene Ontology annotations (part 1 of 2)
Aspect: cellular component
Further genes annotated only to more specific terms: 4699
Evidence codes: EXP inferred from experiment; IBA biological aspect of ancestor; IDA direct assay; IEA electronic annotation; IMP mutant phenotype; ISS sequence or structural similarity

Genes annotated directly (21):
- ACTA2 (actin alpha 2, smooth muscle): located in, IEA; ISS (part of mesenchymal stem cell)
- ACTC1 (actin alpha cardiac muscle 1): located in, IEA; ISS (part of mesenchymal stem cell)
- ACTG2 (actin gamma 2, smooth muscle): located in, ISS (part of mesenchymal stem cell)
- ANG (angiogenin): is active in, ISS
- APOBEC3G (apolipoprotein B mRNA editing enzyme catalytic subunit 3G): located in, IDA PMID:21835787; IEA; ISS | is active in, IBA
- APOBEC3H (apolipoprotein B mRNA editing enzyme catalytic subunit 3H): is active in, IBA | located in, IDA PMID:18779051; IDA PMID:21835787; IEA
- CASP14 (caspase 14): is active in, IBA | located in, IEA | part of, IEA
- CCDC69 (coiled-coil domain containing 69): colocalizes with, IBA
- CRH (corticotropin releasing hormone): located in, IDA (part of pancreas) PMID:6340106
- CXADR (CXADR Ig-like cell adhesion molecule): part of, IEA | located in, ISS
- DDX39A (DExD-box helicase 39A): colocalizes with, IEA
- DDX39B (DExD-box helicase 39B): colocalizes with, IEA | located in, IEA
- KCMF1 (potassium channel modulatory factor 1): is active in, IEA; IBA | located in, IEA
- MTUS1 (microtubule associated scaffold protein 1): colocalizes with, IBA
- MTUS2 (microtubule associated scaffold protein 2): colocalizes with, IBA
- OAS1 (2'-5'-oligoadenylate synthetase 1): located in, IEA; ISS | colocalizes with, IEA
- PDE2A3: located in, IDA PMID:19506089; IEA
- PRXL2B (peroxiredoxin like 2B): is active in, IBA | located in, IEA; ISS (part of motor neuron; part of ventral root of spinal cord; part of glial cell; part of spinal cord; part of dorsal horn of spinal cord) PMID:18006499
- RNF39 (ring finger protein 39): is active in, IBA; IEA | located in, IEA; ISS
- TRIM5 (tripartite motif containing 5): is active in, IBA | located in, EXP PMID:17156811; IMP PMID:25127057; IEA
- WDR72 (WD repeat domain 72): is active in, IBA | part of, IEA

Genes annotated directly: located in, IEA (3307):
DIP2B, SLC17A3, PLEKHG5, ACE, MEOX1, RPL13A, PGK2, LYPLA2, MTHFD1, HPD, TULP2, DSG2, TBX2, CISD3, CCHCR1, BRIP1, MLYCD, PSMA3, RGS5, SLIRP, TUBGCP3, NUBP2, PLA2G4F, LANCL2, RBM22,
A0A5F8AHR8, HINT3, SP7, UBXN2A, RGS7BP, RHEBL1, SH2D1A, WDFY4, SDCCAG8, PABPC4, ZNF594, EYA1, LASP1, JMJD8, RNF214, RFXANK, MCOLN3, PNO1, NANOS2, A0A5F8A0M7, DHRS2, TDRD6, ZNF415, PLD4, AFDN,
LRRC41, CAPNS1, DOCK10, SUGT1, PLEKHG6, TSGA10, RPS14, ARHGEF18, LOC703921, OVGP1, INPP5J, SYNE2, PTEN, MORC2, SIN3B, TEKTL1, LOC114669857, LOC114673169, STRN3, TPP2, SIRAL1, NTRK1, APEX1, BIN2, FEM1C,
PLA2G4E, GTPBP4, ZBTB42, PABPC5, ASB8, KRT82, NUDT16, IRAK1BP1, PPP1R15A, TELO2, PABPC1, KLK8, MAGEB5, DESI1, USO1, TBPL1, PCNT, MRPS21, WHRN, GPD1, IRX3, NAA10, SMC2, FSHB, TJAP1,
JADE1, CREBBP, SPR, UFSP2, CRACR2A, SIRT2, SPAG1, RAB30, EIF3H, EGR2, KRT27, RBM33, BNIP1, PPFIA3, MOV10L1, RAB11FIP5, CDC6, ZFHX3, SCP2, AAMP, MCL1, CASK, KCNS3, DPH3, EEIG1,
TPT1, AHR, SMG5, SYNPO, TRPV3, PSME4, NLRP5, MAPRE3, SEC22A, F13A1, PFN4, SH3GL2, POLR3A, A0A5F8AUC0, TSPYL2, NOTCH1, TARS2, BLOC1S3, A0A1D5Q6B6, EIF3I, SH3GL1, ADCY4, NUFIP2, PODXL, TUB,
AP1M1, ALKBH6, TRNT1, QARS1, TTLL10, ALKBH3, POGZ, PERP, NEK7, SHARPIN, FGFR1OP2, PPP1R18, SESN1, UBL4A, CAMSAP3, ECT2, MEN1, PALM, A0A5F8A3K4, HSD17B1, CLINT1, GATA2, ACTN4, CYTH4, GK2,
RTRAF, IPPK, ABCF1, IFT88, DAB2IP, ERCC2, A0A5F8AMH6, F7HLU4, SRP14, SBDS, GEMIN5, TALDO1, RNF32, JMJD7, A0A5F8A012, CALCRL, RUVBL2, OPN3, F6YD24, HAS1, HSD17B4, ABCA3, KBTBD6, F7GX65, ADH1A2,
FLAD1, BAX, GDF3, CUBN, FZD10, THOC2, IDE, VASP, MAN2C1, AIPL1, SPSB4, TSPAN17, COPB1, LOC694593, HARS1, SLC23A1, SPINK5, TPPP2, MARCHF2, APAF1, FES, FABP2, COPS7A, RNF187, PGS1,
INPP5K, TSC22D1, TFG, PLEK, GDF15, PIAS4, HTATIP2, SRMS, PDCD6IP, HIVEP3, ARHGAP6, A0A5F7ZD40, A0A5F8AID0, USP3, SDE2, PLS3, ZNF551, NIT1, GRSF1, DIS3L2, MEX3C, KLF4, RNF220, PTOV1, TLX2,
RASGRP3, TBC1D32, MEOX2, LOC698724, DLC1, HPS1, CRB2, ABCA12, GJB3, ENOPH1, ZFYVE27, STEAP3, STK38, ARHGEF3, DBNDD2, NUCKS1, MOV10, CENPF, TMEM127, CNOT7, DHX29, TONSL, A0A5F8AFX7, RAD23B, NRBF2,
NUDT12, DNAH5, MAGEB10, FKBP1A, PELO, ASAP2, HNRNPDL, NOS3, ALB, GDPD3, SMARCC1, DPYSL5, RANBP6, DBNDD1, FOXK2, HOATZ, ATP6V0A1, PLEKHG4B, HEYL, A0A1D5Q151, DYNC2LI1, TLK2, VAMP7, MAEL, NXF1,
HSPA4L, CDK5RAP2, UBE4B, VAT1, ARFGAP1, ILKAP, CRIPTO, PCTP, PPP4R3B, F6TSW2, A0A5F7ZXV7, A0A5F8ACV0, A0A5F8A6A3, DEDD, GPR15, HMCN1, MAP9, VCPKMT, MLPH, NOD2, A0A5F7ZF74, SHFL, TRMT44, WAS, A0A5F8A6W5,
ANKS1A, CISD2, ZNF267, BUD23, ELF5, CSTB, ERAP2, E4F1, P2RX6, ERICH3, KRT1, NASP, METAP1, DHX35, SMYD1, PC, PRKCZ, DDX4, A0A1D5QBC4, PDLIM4, ADGRG6, GCC2, ILF3, APEX2, LDHAL6B,
SUMO1, PGPEP1, PIDD1, TBC1D15, DAZAP2, DTX3, TXNDC2, PLK4, SPRY4, FARP1, FHL3, GPX1, KLHDC8B, ATG12, TTC5, TLR9, XRCC6, SMAD5, A0A5F8AHB1, YTHDC2, F6PPY8, A0A5F7ZE46, HELZ, HSD17B11, SDHAF4,
SERPINB11, TPMT, A0A5F7ZCV5, ATP6V1B2, CREG1, LPXN, CASP8AP2, CASKIN2, LZTS3, NOD1, PPP1R3G, EIF3B, DPYSL3, EEF1B2, MYCBP, TTF2, FAM81A, USP48, CASQ2, NUDCD1, STX17, SEPSECS, TOP2A, ZBED3, TRIP4,
PLA2G12A, H9H5Q1, SRP9, SGSM1, PYCR2, RELA, EEF1AKMT1, SLU7, MMP12, PAIP1, EIF4G3, PIP5K1A, HMGB1, IQGAP2, LOC706568, NR1H2, A0A5F7Z7Q5, PARD6A, RPL35A, OAS2, CNOT6, SAP25, UBE2Z, DDX20, AMDHD1,
CDK20, KAT5, PRMT3, RD3, CRLF3, BCL2A1, ETS1, DCDC2C, MAF, RAB15, MTA1, ATP10B, A0A5F7ZSE8, HMGB3, GCKR, EIF2B3, GPR37, KRT25, ZKSCAN8, CHGB, NOL3, PKHD1, FOXK1, AFAP1, SCNN1A,
A0A1D5QBT1, NET1, PYDC2, MARCHF7, OTUD4, THOC7, ERBB2, SIX4, RAP1A, URGCP, PATL1, A0A5F7ZTN1, LOC702046, HEY2, TSC1, ARHGAP42, MKRN2, GEMIN7, BIN3, PTPN23, TICAM2, A0A5F7ZV33, ANXA2, ARHGAP10, CIRBP,
A0A5F7ZFH1, CRABP2, TRIM25, GET3, SH3KBP1, PAPSS1, URI1, STAU1, FAF1, SREBF2, TLR7, GCG, SLIT2, TXN, HDAC3, ZBTB49, YIPF7, TFDP1, RALGPS1, TMC6, FABP5, ZC3HAV1, CPNE2, FOXO1, MLX,
ATP8B2, SRF, HARBI1, CCN4, PUS1, IPO9, CCT4, ACTR1B, PHACTR1, MAST4, USP10, ILRUN, LZTS2, KDR, PHLDA3, HNRNPR, NELFB, ASAH2, PRKG1, UTP11, MEX3A, A0A5F8ASW7, NOCT, A0A5F8AEM8, ACTN3,
MGRN1, PDLIM7, ZFYVE9, SAMD4B, IARS1, CALM3, USP50, SARS1, CHIA, MRM3, EPB41L5, TBC1D5, EPS8L1, TYMS, MAGEB1, IRF6, GLB1, RP2, A0A1D5QTI7, ENO2, DNAI2, A0A5F8A4J4, ACACA, ELMO1, KPNA5,
RGS20, CARMIL2, DAAM1, PAX6, ZNF687, NUAK1, DESI2, NFATC3, RDH10, ECRG4, RAB2B, ZNF383, AGL, PA2G4, TDRD5, STON2, FAIM2, FBLIM1, SLC41A1, A0A5F8A7U1, ACTN1, ADRA1A, NUDT14, ADRM1, CFAP36,
LOC713490, LBR, STAC3, HYKK, NCF2, AIM2, CFAP221, EEF1E1, CERT1, CIDEB, CEBPB, GPRASP2, NME8, HES1, HSF2, ELP5, IFI44L, GK5, INPP4A, FRG1, MRE11, CNDP1, EXOSC3, LOC706496, DGKQ,
NISCH, A0A5F8AKZ2, TBP, EXOSC6, VAX2, GCC1, LOC699292, STRADB, LIN7C, COPS7B, TYK2, TNS2, DLG1, RBM47, SLC39A11, HIKESHI, HSPA4, VTI1B, CRIPT, SLC30A3, NUCB2, CEP295, NAA38, A0A5F8A4L6, RYR1,
USP19, TERF2IP, USP46, BCL10, GZF1, GUCY1B1, MTDH, NAF1, RPL18, CAPS, DBF4B, RAD23A, UPP1, APC2, A0A5F8A4K7, UEVLD, PSMB10, TP73, AXIN1, SQSTM1, UBQLN2, A0A5F8A293, ELP1, VGLL2, CCT6B,
ATP6V1B1, BRMS1, EML3, ATP8B4, PCBD1, ARID3A, PPP1CA, LTF, ASZ1, CNTRL, SETD1B, A0A1D5QFT2, DARS1, UBL5, TBC1D4, PHKA1, HAGH, RNF157, NIBAN1, LOC712987, ISG20, TRAPPC4, NHERF4, ZNF622, LSM4,
SPAG5, SHROOM4, UTP15, TDRD7, TRAPPC1, LOC712612, PRAG1, NTAN1, RNASE7, ZNF165, RDM1, PANK2, A0A5F8AHJ0, GRB10, CNOT11, DMD, LOC114673168, NCBP3, UTRN, MAP2K7, MTF1, GPN1, NTN1, HIP1, HDAC1,
AFAP1L2, ERMAP, DTNB, RPL3, OBSL1, ZNF706, TENT2, PHLDA1, DCP1A, A0A5F7ZMM2, ABHD8, PTPRE, TRIM47, IRAG1, GOLGA4, CCAR1, PKNOX1, GTF2A1L, TRAPPC2, SSTR2, A0A1D5R5G3, HSCB, CDR2, POLR3F, PTPN9,
BAMBI, BHLHE40, MAST1, ADCY3, GAPDH, MEX3B, EML4, MPI, GOT1L1, ARHGAP26, SOD3, MID2, BTN2A1, GSDMA, DUS1L, ZNF420, PDE4A, STAP1, BCL2, UBQLN1, RPS8, SYNPO2, A0A5F8A558, IFIT1, NEURL2,
MRI1, TPPP, VPS37B, PRKAR1A, LOC693573, CITED1, CHP1, ANKHD1, INCENP, CREG2, STAU2, TAF7, PLCL1, SLC16A7, NOXA1, SRC, CPQ, DYNC2H1, PPP1R9B, ETFBKMT, LMOD1, RNF112, PPFIA2, SNAP23, CBLB,
LDHAL6A, LOXL3, NSUN6, INTS4, SVEP1, PSMA8, RRAGD, FABP1, OTUD3, PRDX6, PRSS42, ENO3, PRPF19, LDHC, RNF114, ADRA2C, CATIP, GOSR2, FANK1, POLDIP3, TIPIN, TMEM196, BOK, KNCN, VPS16,
WNT11, ADH1B, STX19, PEF1, TCHP, MTRF1, IQGAP1, CDC37L1, RNF8, MMGT1, MYRF, NAMPT, LACC1, TSC22D4, MAGEB17, NOX3, CLCN7, ATN1, LOC100430373, GNA13, THOC1, KRT2, GPATCH3, PRKAR2A, LOC705001,
A0A5F8A835, ABHD12, TSPAN1, PRKACA, DLX3, KCNH7, A0A5F8AN00, MPHOSPH8, UBQLN4, DUSP3, IKZF3, PIP5K1B, MYO3A, LDHA, FARSB, MRPL21, THAP4, C4H6orf89, SMAD4, PPM1H, GPD1L, BTBD6, ATG5, FAF2, PIK3R5,
HEBP1, ASB4, HCK, ALDH1L1, DPF2, GRAMD2A, XRCC5, GRIP2, SPART, UPP2, UXT, HAL, ATP1B3, NEK1, SMG6, RPL22L1, A1CF, GCA, INAVA, ZFP36, ABHD14A, TMEM131L, CYTH3, A0A1D5QVT1, PLIN5,
PIK3R1, KCNAB3, GDPD5, SOS1, CKAP5, RABGGTB, MEIOB, CAMKMT, KRT16, ACMSD, NDOR1, PECR, ERAP1, EIF4E2, A0A5F8A6X0, A0A5F7ZZL1, TRPC6, RPL22, CACNA1A, A0A5F7ZPW1, PANX2, SP100, CSH3, LOC100426567, E2F1,
RPL5, CTCFL, YBX3, PRDX2, GULP1, LOC697527, SKP2, PRRC2A, SH3GL3, M6PR, COX19, IRF4, ATG10, ATP1A2, GSDMC, GRK2, RPL10L, AP1S2, RO60, ZNF665, HSP90B1, A0A5F7ZUN3, A0A5F8AJF2, SHANK2, ALDH1A2,
LPP, MYOD1, IVL, SNF8, SNCAIP, pgi, ZMIZ1, BIN1, AKAP7, A0A5F7ZCL5, TNFAIP8, DYNLL1, SNX16, RPL17, RGS18, RBM27, PHF23, BRSK1, STXBP4, ABRAXAS2, A0A1D5QQN2, TXLNB, MOAP1, MFSD2A, NUCB1,
CASC3, F7FBW6, NFKBIA, TOMM34, IARS2, HSPBAP1, LRIG2, PMM1, TENM4, A0A1D5QGH4, CLDN19, MAGEB3, ITK, RIN2, SELENOW, HTR4, SOCS7, PPP1R14C, RNF6, GBF1, GDF9, ZNF841, SIX5, CLN3, THOP1,
NME7, CYP27B1, TEKT2, PSMD10, BBIP1, EIF3J, RABL6, CRYGC, CUL9, LOC703857, TENT4B, CTTN, ATP1B2, ADAM17, ATF2, EPN3, CASKIN1, AQP3, CIAO2B, EPHB1, GSTM3, STING1, PRKCB, PPP4R4, RSPH1,
PSRC1, DCT, PPP6R1, CHMP7, DDX19A, DCUN1D2, UNC13A, TOR1B, GJB1, BTN2A2, ESX1, PARN, PTGES3, AFP, UBC, KDF1, AMDHD2, LOC709201, SEC22B, GOPC, PLEKHA7, SPRYD4, PRDM11, NT5C, HNRNPA2B1,
DCDC2, EVL, CEP63, SNX10, MYADML2, VHL, ACSL4, TNIP3, DDX3X, SLC9A1, STAM, TEKT3, PEX5, TP53BP1, TNPO3, A0A5F8A465, RPS9, RAB40AL, GSTM5, DCAF1, MITF, RNF17, A0A5F8A6I0, RAVER1, PLCG2,
SHANK1, USP12, NDST1, S100A4, ERBB3, GRHPR, FOXR1, RAPGEF2, PGR, PYCR3, LOC114675504, GPD2, GPS2, SRSF7, ESD, HNRNPAB, FGR, EID3, GLTP, CHD4, WDR77, ZC3HAV1L, RHOH, NOS2, CDKN1A,
ARHGDIA, LARP1, A0A5F8A9J6, CHP2, RNF207, GH1, TFIP11, TNKS2, A0A5F7ZC55, ETHE1, PNPT1, DENND4C, EIF2S2, PRKAR1B, PROX1, HTR1B, DDX41, RPAP2, LOC718909, ACVR2A, SLC30A4, MIOX, PFKL, METTL16, CDKL1,
TXNDC17, RRM2, BCL9, METTL21C, TBXT, A0A5F8AHM8, TBPL2, MTA3, GSDME, LXN, DHODH, IFIH1, KRT20, INTS13, HMGCS1, CBR3, C11H12orf57, LYAR, PHACTR4, TRAPPC2L, EHBP1, PNPLA8, PMFBP1, AQP8, SLC11A2,
CALR, TICAM1, RNF31, PIERCE1, AOX2, ZNFX1, SLC24A4, TAF8, SPINT2, LOC701315, NEFH, SETD3, SPSB1, EMC9, STXBP6, SPATA4, MON1B, MTSS2, LOC710287, FIZ1, GC, RPS11, CTTNBP2NL, GSR, A0A5F8ALX8,
PDGFRA, A0A5F7ZPB2, CD163, HPCA, DPYD, ANKRD13A, CCT8, LOC699486, TEP1, FHL1, GSTK1, TIGAR, DGKA, PIK3R4, NCBP1, DDX1, EIF2B4, TRIM16, AGAP1, CFAP69, CCAR2, RHPN2, LOC698713, ID1, EXOSC4,
NEMF, A0A5F8A6F1, CLU, NSF, VPS28, CDCA5, USP7, S100A6, TUFT1, TULP4, RARG, FATE1, ATP9A, RRM1, C15H9orf78, ARHGAP45, TOR4A, SEC22C, CTSC, ZFYVE16, QTRT1, BTBD1, A0A5F7ZX33, CYP26B1, HARS2,
A0A5F7ZFX2, CBR1, DERA, S100A13, FCRLA, SREBF1, USP36, ADCY1, HID1, DRC7, PARS2, UNC13D, EXOSC2, IER5, TBC1D17, SEPTIN5, HCFC2, TESMIN, KCNAB1, DDIT4, ERC1, DMP1, SPG21, APPL2, TUT4,
ALDH9A1, ATP2C1, RPL37A, POR, EIF4A3, TRIM37, RPL34, ARCN1, RBM3, F6WSW4, KATNB1, MTSS1, DTX4, DHX33, CPNE7, RGS17, EFNB1, PAGE4, TSC22D3, ATAT1, ZC3H15, AIP, FZD2, GLUD1, KDM3A,
EXOSC1, HNRNPL, FBXL21, MYRFL, TLCD4, BICD2, BOLA2B, NR1D2, HKDC1, GDI1, GPRASP3, FANCI, ROS1, DCAKD, FAM47E, GHRHR, LSM12, FER, PYGB, HSF1, PML, LOC699802, SLC2A2, PLCD4, LOC709576,
PITX2, SHMT2, CORO1B, FKBP5, SRP54, LONP2, AIMP1, CNTF, NUP62, PTPN7, FMR1, RAB3B, RANGAP1, PDCD4, CSH4, LAMTOR3, EIF5A2, CAPZA3, LRRK1, ARHGAP44, BCDIN3D, RPS18, RPSA, NXT1, TSPOAP1,
TSPAN33, SCAND3, SOX15, PECAM1, DNAAF19, CPTP, A0A1D5QN23, ZIC3, RPP21, ADAM10, SCAPER, TLE6, SLC7A6OS, CFAP299, WBP2, RERG, REL, SLC5A5, NAA30, RBM25, GRIP1, CALB1, ABL2, CDH5, NEK4,
CAB39, APOB, BANF1, COPS2, FSD1L, GLI1, WASF1, IFI35, NHERF1, CNOT6L, SPRY2, EEA1, RPS3, MICAL1, TENT5C, A0A5F7ZBQ7, IPO11, DGLUCY, PEX19, LEP, FAXDC2, PMP2, BCLAF1, TRIT1, DENND3,
ATXN1, BCAT1, BLVRA, USP13, A0A5F7ZWX8, EXOSC9, STRIP1, VEGFA, TTN, BCL2L11, APLP1, A0A5F8AEC6, SRPRB, TFDP3, YWHAH, LOC711690, SNX19, ABCA7, HAX1, RARA, UBE2N, SRBD1, LOC696854, DNAJB1, TDRKH,
STRAP, SEM1, EIF3L, DMAP1, CKAP4, EIF2B2, EHBP1L1, UFD1, SNN, EMC2, A0A5F7ZCS3, EPM2AIP1, DAXX, PSMC2, DHX37, GGPS1, A0A5F8AMX2, AP5Z1, METTL5, EIF5A, A0A1D5RGU8, SPAG8, EPB41L4B, ARNT2, C1D,
LOC703985, AK6, LOC711440, CEP164, RTCB, ENGASE, NCAPH, CD2BP2, OBSCN, FZD3, GOLT1A, AQP12, CHAF1B, CTNNA2, CALCOCO1, F7DYX8, F6ZGT2, DTX3L, TRAK2, PEX7, PRTFDC1, CSH2, GAPDHS, PDCD6, EPS8,
A0A5F8ABB8, A0A5F7ZGK3, GKN1, A0A5F8AAT9, TPRN, SULT1A3, PRMT9, CAMLG, TNFSF13B, RACK1, GPI, ANKS1B, TPR, A0A5F7ZMK5, PNPLA2, TEKT1, ITPA, PTPN14, VCP, NOTCH2, NLN, MYBBP1A, RNASEH1, ERBIN, DCTN1,
RPL29, MTF2, A0A5F7ZZI9, A0A5F8A1N8, FANCL, ACP1, ATG9B, CCT2, CLASP2, MECP2, TOM1, DACH1, ALDH1A3, TMBIM6, SET, REXO2, PLCZ1, TFEB, SH3BP5L, PPP1R14B, HSPA12A, TCF12, AKAP9, PTGR2, SAMD5,
PRSS36, DDX25, LSG1, NFAT5, RNF130, BCL3, ATL1, SYMPK, PIWIL3, EXOSC5, SMG1, DBN1, TXNDC5, FOXP3, A0A5F8A669, RAB1B, HAND1, CFI, SELENOS, RBM46, REG4, KCNG3, PTBP1, ABI3, A0A1D5QRA2,
GPS1, MALRD1, LRATD2, PCK1, ASB6, TMEM235, STAB2, A0A5F8A564, FAM194C, LZTS1, MELK, C1QL1, OTUB1, LOC693577, CLIC5, SPINT1, TAX1BP3, FNBP1L, SOCS2, WDR26, PANK4, NUDT6, TIAM2, FBXL3, FBXO7,
MBLAC1, OXT, CDH11, NDUFAF6, ATF4, SLC25A17, PTS, CNTLN, USH1C, AP4M1, SAMD7, PPP3CA, NIFK, A0A5F7Z8J8, PKNOX2, WDR47, A0A5F7ZRE2, ANKRD17, ASCL2, EXOSC10, HTR2B, TEX10, APRT, LOC735307, PIN1,
NUBP1, RUNX2, ANKRD45, LOC106995345, IQSEC2, SH3BP5, INKA1, CCDC89, F7GPG9, UNK, FADD, TRIM41, CRABP1, TARS3, RPL15, WDR41, SRP68, RBM24, HSP90AA1, STPG4, ANAPC16, RANBP1, LRP2BP, PODN, PKN1,
NDC1, OSBPL2, TTPA, EVI5L, SNX17, ZNF346, FARP2, CDYL, ASAP1, F6YI58, HNF1A, NOSIP, HMMR, EPS8L2, TULP1, CORO7, GABARAPL2, LOC718474, NRL, PSEN1, A0A5F8AEP4, MERTK, LOC700640, KIZ, RTKN2,
ADRA1B, RAC2, BARD1, CACNA1S, COL21A1, ADCY2, CPPED1, A0A5F8AS79, TGS1, HBS1L, SCYL3, XPC, CATSPERZ, CDH13, MCTP2, TM9SF2, SDS, CDC37, NEK9, TEC, FAU, INSC, EPS8L3, WDR54, SERPINB5,
STRN, PLA2G6, CENPM, RPS2, EIF3D, PKD2, PRKCI, HTT, SYNPO2L, ACOT13, GEMIN8, RNF166, LOC711174, DNAJC7, ADRA2A, PSMC4, ANKZF1, IFIT2, PLA2G4B, TMEM79, TENT5B, MYO10, PPP5C, A0A5F8AF53, PLA2G4D,
PFDN2, GIGYF2, PRDX1, BCAS3, ANK2, CBLL2, FAM181A, SCARB1, TMEM50B, SFT2D2, TMC8, ZNF425, XRCC3, IRAG2, GSTZ1, A0A5F8A0A9, TRNAU1AP, GLRX, MEAK7, USP11, GPLD1, DLG4, MSRB1, KHDC4, MARVELD2,
LOC703284, CDC42EP2, RB1, SASH1, KRT10, CEP290, CCND2, STK31, SORBS2, MYO9B, RNF10, DNAJC5, TFF3, ATOH8, PCID2, LPO, AIDA, GTF2A1, OSTF1, SLFN11, ARHGAP17, STX16, MTRR, MCTS1, SPHK2,
ZNF836, CLOCK, CDCA7L, RBKS, KPNA1, A0A5F8A1V3, PMVK, PABPC1L, SPINLW1, MFHAS1, HPGDS, SMN1, STRBP, SIRT1, NT5C1B, EIF3K, PAK3, PPA1, RPL27, HEPACAM, DIS3, ACTR6, SPECC1L, NIBAN2, PCBP3,
SALL4, TEKT5, A0A5F8AM35, A0A5F8AC68, FAIM, SLC2A1, PBX1, NGFR, AP3M2, POC1A, LDHB, RANGRF, NFATC2, F6YCJ6, EYA3, NR3C2, VAMP3, STEEP1, COL2A1, UFL1, HEXD, ZMYND15, A0A5F8APW3, TXNDC8, PEX6,
HCLS1, RIT2, LOC100424103, POLR3B, ADH4, DAPP1, RUSC1, CCDC18, ACP6, LRRK2, GCN1, STARD7, CLNS1A, YIPF3, GID8, S100A16, LOC100425407, SPATA18, BTBD2, FTO, F7H856, ICA1, ADA, TRDMT1, RRAGC,
PRKCH, NFKB1, ST13, A0A5F7ZBU0, VIRMA, PRKD2, EXOC5, ZFP64, COPS6, GOLGA3, CARM1, AKAP8L, ADH5, A0A5F7ZAB3, F7HHF9, STK38L, HDLBP, PPFIA1, LOC695887, ARHGAP35, AFAP1L1, PIP4K2C, SH3GLB1, SERPINB10, FCHSD2,
FRS2, IL10RA, GPT, PROX2, SMTNL1, CLTRN, TRIM29, SHANK3, TSLIG3B, CENPU, SFTPD, CCM2, FMN1, USP47, C1QBP, STARD13, GEMIN2, MLST8, OGA, COL1A1, JOSD1, RASAL3, BRCC3, BBOX1, UPB1,
ASAP3, ZKSCAN3, CACYBP, PRKCG, GOLT1B, VPS36, MLXIP, NMT1, LMO3, DCLK1, COPS4, UBE2D4, ANKRD13B, SMAD9, INSM2, BABAM1, RER1, SPTBN1, PAICS, TRIM56, PIGT, ASPA, KCNAB2, IPO7, LSM7,
CD96, HLTF, ZC3H12A, LOC114675039, EIF2D, CMIP, FKBP1B, MAP3K4, MIF4GD, NANOS1, CCDC120, TOP1, CPAP, FEM1B, IRF3, LSM14A, LTA4H, AAGAB, PPIP5K1, GSDMD, NUDT9, F7FNY0, GNPNAT1, PRMT7, PAPOLA,
LOC703455, POP7, A0A1D5QGV1, XPO6, HCFC1, ERGIC1, GRAMD4, A0A5F8A2Y6, CTSD, EIF2B5, JAK1, GIPC1, NF1, SLC23A2, STRADA, A0A5F7ZP71, ETF1, PITX1, NMT2, USP20, DDX42, RAB11FIP1, TTC4, PRMT2, METTL6,
PCSK7, RIOK1, NAA11, LRRC18, A0A5F7ZKL9, A0A5F7ZRN1, LOC114669849, DDX6, TYRP1, KCTD7, LYST, HDGFL3, PIWIL1, ASTL, TFCP2L1, PYROXD1, EIF3A, TTC7A, DOCK8, ABCD1, GALM, STK40, RPS20, COPS8, TPBG,
NPHP1, SKIC2, MBD3, RAF1, FAM9B, UBE3A, DYNC1I1, MEA1, YES1, A0A5F8AH20, UNKL, NAA40, FOXO3, INTS9, A0A5F8A282, GDPD1, ALOXE3, IDH1, FRMD4A, SNAI1, LPGAT1, CDAN1, TBCK, NAT2, AIRE,
GK, VAMP8, HELB, PLA2G4A, ZNF616, ME1, A0A5F7ZPV9, YAE1, CTNNAL1, IQSEC3, TAF15, PPIH, SIX1, SLC38A2, PTGES, SUN1, FLNA, SPAG17, RRAGB, CTU2, ACSF3, EXOC3, G3BP1, A0A1D5Q9Q2, G2E3,
YOD1, SMAD7, ALG13, A0A5F8APP5, CFAP298, NXF3, A0A5F8ASN0, PEX1, GPSM3, NCAPG, CUL4B, WNT4, UBE2Q2, RANBP3L, UBAC1, LOC706532, ZFR, NQO2, DCAF7, ZFP36L1, SEPTIN3, PTGIS, PABPN1, PRDM16, LAGE3,
HPS4, CRYGB, PARPBP, SNUPN, SALL1, ATP1A4, MMADHC, WNT1, STX2, RNF25, FBXO4, CUTC, PFKP, CLIC6, A0A5F7ZH51, RABGEF1, A0A5F8AR38, MAGEB18, ENSA, DYNC1H1, LOC723030, RAB3GAP2, TNK1, ZNF804A, CAPG,
ARHGEF9, PGM1, GUCY1A1, NDUFC2, PHB1, TPRKB, GSN, AOX4, SH2B2, DHX9, SHC1, TTK, RIN3, USP15, NXT2, DDX5, SPMIP6, AGO2, SAT1, OOEP, PTK6, WDR18, DOT1L, SASS6, TCIM,
PDLIM3, FLNC, ID3, CEMIP, TRAPPC9, FOXO4, TULP3, CEP57, SERGEF, ABCA2, ANAPC10, SPATS2, CUL7, PSMB9, MALT1, A0A5F7ZJL8, RAD9A, TCL1A, CUEDC2, USP49, TRIM72, RGS3, ANKRD13D, PHF14, GINS4,
A0A5F8AKU6, CCT7, PPP2R5D, G7MFN1, RRP7A, TMEM250, CNOT10, BRAT1, MRTFA, ERN1, CCT3, LOC106996466, WDR55, SNX30, CDCA7, TSC2, SHPK, BPIFB3, ARHGDIB, ALOX12B, FERMT1, ITPR1, RNF181, LOC114672186, DSG1,
CNRIP1, SMAD1, JAK2, A0A5F7ZKA6, GNMT, A0A5F7ZJ30, STRA8, HK1, RC3H1, NBR1, USP8, AP3D1, ANP32E, CFTR, PDE2A, C9H10orf88, DDIT4L, SERPINB1, CACNA1C, PSME3, FGFR2, CNOT4, NUCLEOLIN, KCNIP1, PARD6G,
THTPA, TEKT4, A0A5F8ADS7, TOM1L1, CCT6A, EPHX2, FRMD6, SLC30A7, IRF5, NCBP2, NR3C1, PLXDC1, PRKD3, DEPP1, COPS3, SNX3, MRAS, COPG1, LAMTOR5, DNAI3, NPEPPS, KPNA6, RPL14, S100A3, FZD9,
FBXL12, TNK2, GBP3, ARL8A, TEX261, RRAGA, MFAP3L, DNAAF8, HYDIN, OLIG2, GALK2, TWIST2, DRAM1, TPI1, IL13, COPZ2, GPN3, A0A5F8A3Q1, ARMC1, DNAJB11, NFKB2, LSM5, GABBR2, ACTR3, DSC3,
RBM45, ARHGEF2, ACTR1A, SOX8, KLHL25, OSGIN1, EDN1, LSM6, TDP1, NFATC4, ACTRT1, TBCB, GMNN, PALS1, BNC1, AKTIP, MVB12A, RPL24, CPSF7, CNOT1, CXXC5, CCS, SOHLH2, PRKCA, PPFIA4,
PHKA2, SRSF3, CCT8L2, FABP4, ZCCHC4, RPS6KC1, DNAJC17, CYTH1, CLCN5, RBM19, ARHGAP32, DUT, ATP6AP2, BLOC1S6, ZNF10, NAA20, WDR83, LSM1, APPL1, CIAO1, A0A5F8AR04, A0A1D5RDJ5, KLK6, PRKCE, GPSM2,
A0A5F8AHM0, CYREN, SH3D19, DIAPH3, EGR1, CSK, TMEM50A, EXOSC8, PLD1, GRAMD2B, STRIP2, PNKD, HSDL2, PIP4K2A, RPL21, DRC3, CAPZB, DUSP22, PIK3AP1, CHMP2B, TP63, F7A2P7, METTL21A, KRIT1, ARHGEF4,
UBB, CRBN, GPBAR1, LDLRAP1, SESN2, XRCC4, SERPINB7, NEK8, HNF4A, CYFIP1, RAB31, APC, IL15, RFWD3, NFATC1, OASL, HEMK2, MARS1, PDLIM5, DNAJC5B, ADPRS, SBK1, A0A1D5RDC2, MTO1, LIMD1,
PPP1R14D, TERT, RGS2, NAA50, WNT16, S100A1, USP9X, GSTM4, DNAAF4, A0A5F7ZWJ1, LOC693880, SKIC8, MMS19, HDAC2, ABL1, PDZRN3, POLD3, XYLB, PLAT, PSMC5, BTRC, PDLIM1, CITED4, ZNF274, ARL2BP,
SYNCRIP, ITGB1, LOC719690, WDR37, FBXL17, A0A5F8A5T6, CDKN2D, AARS2, KRT74, SMYD3, IQSEC1, RNF11, BMAL2, ATP10D, GLRB, TMEM258, PSMF1, IPO13, XPNPEP3, TXNRD3, DNAJB13, USP45, MMP28, TRAF3IP2, TUT7,
BATF, USP32, PCM1, CARMIL1, NUTF2, RAB12, INPPL1, GLI2, PPM1E, PRKCD, CSNK1D, NES, CXHXorf48, DFFA, BMP10, PKN3, NEBL, LEF1, PPP2R5A, SNX4, TAFA2, GRB7, EXOSC7, NR1H3, AREG,
IL16, SRPX2, PHPT1, HGFAC, AMPH, ATF6, DNAI1, F6QKX9, MYO9A, IFI44, ZNF655, IRF7, NGEF, A0A1D5QHK7, ADD3, ERGIC2, BECN1, CAMTA1, CPSF6, ANKRD1, COASY, ARFIP2, GORAB, ACAP3, YKT6,
A0A1D5Q2R6, OAS3, RALGPS2, FER1L6, THSD1, PTPRH, SCFD1, FYB1, RBPJ, DENND4B, FBXL16, HNRNPA1, NHLRC1, FBXW11, RUSC2, PPIL2, HIF3A, CPNE1, PATL2, HYLS1, BID, LBH, XDH, SSUH2, GLIS2,
KCNIP2, GPX4, DDX59, A0A5F7ZBM1, MTAP, DLX5, SRI, PNMA1, NRAP, PSAP, NUDT21, PTTG1, SPARC, UNC13C, KPNA3, EXOC4, ZC4H2, LOC699631, DTX2, DNAJC3, PFKM, IFT46, RUNX3, TTC29, CIBAR1,
FNDC3B, TET3, ZNF593, ARMC5, TCF3, LOC714689, SMYD2, PLCD3, FMN2, DNASE2B, PTHLH, ZNF354C, PDCD10, DPYSL4, SH2B1, MEF2C, SLC30A1, TRADD, ACVR2B, ZBED4, SOX13, PLEKHM2, LOC697008, DROSHA, TXN2,
DEUP1, A0A5F8ACK7, ALOX12, MFF, RAB4A, ECSIT, FBXL14, BTN1A1, ITPR3, PREP, DCPS, A0A5F7ZJF3, NDN, SNAP29, ATP2B2, PRMT1, RAD51D, NR5A2, FERMT2, SPRY1, MKS1, VTI1A, NANOS3, GDAP1, TBX5,
ASB10, SPTBN5, NBEA, MAD1L1, LOC720791, CSTA, TAGLN, COX17, TAP1, LRSAM1, DAO, AQP4, INPP5F, KRT8, DPF1, TGM4, FAM111B, CPNE3, A0A5F8ADK9, ESR1, NAP1L4, EIF3F, DEPDC5, THRSP, TGM5,
ATP10A, LOC712661, F7HF18, MAP2, IREB2, MIER2, PLEKHA5, RIN1, URM1, CABP4, ANKFY1, A0A5F8AKE5, PPP1R14A, PLD3, FEM1A, GOT1, RAC1, LOC705164, NEIL1, LOC717686, MTRF1L, ECD, PRKAR2B, PIWIL2, TMIGD1,
RAD51C, ATG16L1, HADH, SAV1, PSMB8, BMAL1, PIP4K2B, A0A5F7ZKR3, USP4, LOC704394, ANKRD6, FPR2, RNF125, RAB1A, ELF3, TEX14, MEX3D, TARDBP, SIVA1, APP, PEX5L, LOC697149, RBM44, CCNDBP1, A0A5F8AC30,
TBX20, SMNDC1, CERK, RIPK3, PRCD, WWOX, RIOK3, PSMG1, NPAS2, UMPS, RPL27A, KCNE3, MYLIP, A0A5F8AHF3, TXLNA, UBA52, A0A1D5QMI1, LOC712324, LOC709152, TAF10, HOXA10, SOX30, CFAP276, CYGB, MAST2,
CLEC11A, ROBO1, SNX11, PLIN3, PINK1, NEK3, CNOT2, ARFGAP2, KRT7, DNAAF5, EEF2, F7FBJ0, MAD2L1BP, PLCG1, PSMD11, GSK3B, PHLDA2, LOC713683, MRPS27, ATP9B, STARD10, PDRG1, SPATA13, ACY3, CPE,
NLRC3, TTC3, DCAF12, CLEC7A, HSPH1, CRMP1, UBE2Q1, VSX2, RELN, RPL13, RASGRP4, NEK6, IL37, EXOC1, LARP6, CNOT12, CUL3, AOX1, AATF, MVB12B, ANKRA2, RPL7, HP, GTSF1, MUC1,
DDT, DENND4A, PARP12, A0A5F8AQ09, SCAI, CNOT8, LOC106998255, GDI2, SMPX, NAA35, NR4A2, CSE1L, LRRC23, SMU1, HYAL2, DOK3, ESRRA, RWDD3, TP53RK, SHMT1, A0A5F7ZFW5, PPA2, ANK3, ZNF605, DGKD,
A0A5F8ATX1, SKIC3, NR1D1, HDGFL2, RELB, VPS35, SRP72, EXOC3L1, ANGEL2, PIR, IL12B, NF2, ASPM, ID4, BCL2L1, CHD3, KCNN3, ZBTB7A, LRPPRC, FBXL20, CLSTN1, RPS10, PEG3, TGM3, A0A5F7ZUX8,
USH2A, WRNIP1, GUCY1A2, INTS5, RNASEL, BHLHE41, TLR3, GCK, PBXIP1, MYO16, SEPTIN2, TYR, EEFSEC, RAB6A, CACNA1G, SNTG2, DUSP12, A0A5F8AA13, NCOA3, CXXC4, CNKSR3, CFAP47, ACBD6, PRDX3, CTNNA1,
LOC706140, STIL, HELZ2, PGM5, E2F4, DOK2, MAP3K5, SESN3, LOC114675467, MAGEC2, LOC698743, TNFAIP1, RPL9, RYK, EIF4A1, CYTH2, NEURL1B, CDKL3, AGGF1, CYBA, RPL10, EMP2, YIPF4, MCM3, PLEKHA8,
XPNPEP1, DPYSL2, DFFB, SERPINH1, POU5F1, DTNA, LRRC7, AQP11, LOC708538, RAP2C, ZNF574, A0A1D5R8E6, TP53BP2, FKBP15, PTPRM, EIF6, PDZD11, PPID, FABP6, VPS29, COLEC10, HMBOX1, A0A5F8AIF4, VDR, SPIN4,
SPSB2, RFTN1, SRA1, BRSK2, CRNN, RPS27A, RPL8, COPA, DDX50, WWTR1, ZNF395, NLRC5, EYA2, TRIM34, ZUP1, GSTM2, XRN1, A0A5F7ZCQ5, EIF3E, TDRD3, A0A1D5RHB2, PMM2, NEURL1, NCOA2, EIF5,
ALDH18A1, WT1, ARID3C, IPO8, TBX4, RPL26, REST, RAB2A, CNKSR2, JPT1, GRIN2A, SPOUT1, ST6GALNAC6, INTS11, COPZ1, KCNIP4, TLR4, EZR, PLEKHM3, SLC30A6, PYCARD, UNC13B, DNPH1, CORO1A, ZCCHC2,
SMO, DVL2, TRIM24, TSG101, MICAL2, E2F5, UBIAD1, ARMCX3, LYPLA1, HOMER1, NPAT, CIDEC, RNF4, RAB3GAP1, SOX10, STX3, INTS7, RIOK2, EIF3G, RIDA, HECA, SEPTIN7, KLHL24, BTN3A3, HDAC8,
MCRS1, LRATD1, THUMPD3, A0A5F7ZN14, NDFIP2, TOR3A, SLC30A2, MYRIP, AKR1B1, EIF2A, ABLIM1, TRAK1, RPS6KB1, SCN3A, RAB28, SPEF1, DTNBP1, TDRP, MPLKIP, STAM2, MATK, LOC699178, PER1, TSSK2, MTR,
SGTA, RFX2, TRIM3, EWSR1, GET4, ITPR2, OSBP, UNC5CL, GJA1, ZFP36L2, RAB23, LGI1, WNT2, BRPF1, HIF1A, GALK1, MAP3K14, RBM12, CYTIP, SLC30A5, RPL6, FLT4, PLEKHO1, PANK1, UBAP1,
ARFIP1, CFAP95, COMMD1, WAPL, PKD1, MORN4, KCNS2, SND1, FAM111A, PTGFR, AQP2, GSTM1, STPG1, MTIF3, PANK3, A0A5F8AMU8, RIC8A, EPN1, MPPE1, RPL37, EMILIN3, CBL, DSG3, CCN3, AP3M1,
FMNL3, MBD2, ZNF70, DLK1, WSB1, RPL32, EMD, MYO3B, OLFM2, NT5C1A, DGKB, SLC26A7, PTK2, COP1, A0A5F8A688, TRIM52, DPYS, MRTO4, DGCR8, LOC718942, ELMO2, LOC712329, A0A5F7ZCK5, SPHK1, SLC4A1,
OPN5, ARHGEF28, FCRLB, JPT2, SNTB2, BRCA2, SPATA17, YEATS2, AKAP10, ITGAE, LDB3, IQGAP3, HSP90AB1, SMAD3, HGS, LOC697876, AHRR, GMEB2, RPS19, CELSR2, ELP2, ELANE, SETX, SPATC1L, CRYZ,
PSMC1, CAMKK1, DENND6A, RANBP3, FYN, BMX, PRMT2IP, KIN, SYT1, ZNF322, CTNNBIP1, PPP2CB, ANKRD16, DIAPH1, XRRA1, ZFP42, DOK1, SARM1, METTL13, DGKE, F7F3I2, F6PMJ6, SPP1, ZWINT, SGSM2,
MYH6, WIPI1, DNAJC5G, ANKS3, NKIRAS2, CST7, RABEP1, AP4S1, TDRD1, CD248, POLR2A, CARMIL3, PAOX, POU4F2, USP29, RALGAPA2, RPL23A, CDKL2, OSBPL1A, FDPS, PARP4, ENO1, EIF2B1, C9orf72, EPN2

GO term: cytoplasm
The contents of a cell excluding the plasma membrane and nucleus, but including other subcellular structures.
Identifier: GO:0005737
Parent terms: is a cellular anatomical structure; part of intracellular anatomical structure
Child terms with annotated genes: cytoplasmic ubiquitin ligase complex (14); protein phosphatase type 1 complex (20); cytoplasmic exosome (RNase complex) (12); cytoplasmic cyclin-dependent protein kinase holoenzyme complex (2); phagophore assembly site (33); polkadots (2); mitochondrion (1510); vacuole (620); endoplasmic reticulum (1592); endoplasmic reticulum-Golgi intermediate compartment (82); Golgi apparatus (1241); cytosol (3247); eukaryotic translation initiation factor 2 complex (5); eukaryotic translation initiation factor 2B complex (5); eukaryotic translation initiation factor 3 complex (14); eukaryotic translation elongation factor 1 complex (5); nascent polypeptide-associated complex (4); cytoplasmic microtubule (96); neurofilament (5); cell cortex (255); acetolactate synthase complex (1); phosphorylase kinase complex (5); protein farnesyltransferase complex (1); Rab-protein geranylgeranyltransferase complex (4); phenylalanine-tRNA ligase complex (2); eukaryotic translation initiation factor 4F complex (10); sarcoplasm (58); glutamate-cysteine ligase complex (2); translation release factor complex (3); membrane coat (87); SNARE complex (42); SCAR complex (11); PAN complex (2); cytoplasmic vesicle (1743); N-terminal protein acetyltransferase complex (10); mitochondrial cloud (1); Atg12-Atg5-Atg16 complex (6); proteasome storage granule (2); methylosome (10); pICln-Sm protein complex (4); SMN-Sm protein complex (16); Scrib-APC-beta-catenin complex (2); keratohyalin granule (1); cytoplasmic ribonucleoprotein granule (287); UFD1-NPL4 complex (2); microbody (119); glycogen granule (1); RAVE complex (3); contractile muscle fiber (198); multi-eIF complex (1); tricarboxylic acid cycle heteromeric enzyme complex (14); electron transfer flavoprotein complex (2); perinuclear region of cytoplasm (503); signal recognition particle (7); Ski complex (3); germ plasm (22); phagophore (3); histone mRNA stem-loop binding complex (2); FHF complex (5); paraferritin complex (1)
